Organism: Mus musculus
Source: miEAA, GO Annotations indirect mature

microRNAs (4):
- mmu-miR-17-5p
- mmu-miR-19b-3p
- mmu-miR-301b-3p
- mmu-miR-340-5p

microRNA set: protein K33-linked ubiquitination (GO:1990390)
